# growth hormone secretion

Organism: Rattus norvegicus
Source: Gene Ontology annotations
Aspect: biological process
Evidence codes: IBA biological aspect of ancestor; ISO sequence orthology; ISS sequence or structural similarity

The regulated release of growth hormone from secretory granules into the blood.

Genes annotated directly (5):
- Cacna1c (calcium voltage-gated channel subunit alpha1 C): acts upstream of or within, ISO
- Cdk16 (cyclin-dependent kinase 16): involved in, ISS; ISO
- Ghrh (growth hormone releasing hormone): acts upstream of or within, ISO | involved in, IBA
- Ghsr (growth hormone secretagogue receptor): acts upstream of or within, ISO
- Rab1a (RAB1A, member RAS oncogene family): involved in, ISS; ISO

Identifier: GO:0030252
Synonyms: somatotropin secretion
Parent terms: is a peptide hormone secretion
